GO term: cAMP-dependent protein kinase regulator activity
Species: Homo sapiens
Database: Gene Ontology annotations
Description: Modulation of the activity of the enzyme cAMP-dependent protein kinase.
Identifier: GO:0008603
Synonyms: 3',5' cAMP-dependent protein kinase regulator activity; 3',5'-cAMP-dependent protein kinase regulator activity; adenosine 3',5'-cyclophosphate-dependent protein kinase regulator activity; cyclic AMP-dependent protein kinase regulator activity
Parent terms: is a protein kinase regulator activity
Child terms with annotated genes: cAMP-dependent protein kinase inhibitor activity (11)
Aspect: molecular function
Evidence codes: IDA direct assay; IEA electronic annotation; IMP mutant phenotype; NAS non-traceable author statement; TAS traceable author statement

Genes annotated directly (7):
- PRKAG1 (protein kinase AMP-activated non-catalytic subunit gamma 1): enables, TAS PMID:8663446
- PRKAG2 (protein kinase AMP-activated non-catalytic subunit gamma 2): enables, IMP PMID:15877279
- PRKAR1A (protein kinase cAMP-dependent type I regulatory subunit alpha): enables, IDA PMID:21812984; TAS PMID:3426618; IDA PMID:35977512; IEA
- CXCL10 (C-X-C motif chemokine ligand 10): enables, TAS PMID:10903763
- PRKAR2A (protein kinase cAMP-dependent type II regulatory subunit alpha): enables, IDA PMID:21812984; NAS PMID:9003463; IEA
- PRKAR1B (protein kinase cAMP-dependent type I regulatory subunit beta): enables, NAS PMID:1708242; IDA PMID:20819953; IDA PMID:21812984; IEA
- PRKAR2B (protein kinase cAMP-dependent type II regulatory subunit beta): enables, IDA PMID:21812984; TAS PMID:2851102; IEA

Further genes annotated to more specific terms (6):
- PJA2 (praja ring finger ubiquitin ligase 2)
- PPP1R1B (protein phosphatase 1 regulatory inhibitor subunit 1B)
- RAB13 (RAB13, member RAS oncogene family)
- PKIB (cAMP-dependent protein kinase inhibitor beta)
- PKIG (cAMP-dependent protein kinase inhibitor gamma)
- PKIA (cAMP-dependent protein kinase inhibitor alpha)
